BP1-19119308-Hs578T-human
Homo sapiens, Harmonizome dataset ChEA Transcription Factor Binding Site Profiles

Study: PMID:19119308
Set type: transcription factor binding site profile
Association: gene-transcription factor binding site profile associations from low-throughput or high-throughput transcription factor functional studies
Measurement: association by data aggregation

Genes (18):
ADAM21, CASQ1, CBR1, CCL4, CSF2RB, HPSE2, HTR1B, IL2RA, ITGA9, LAPTM5, LGALS13, LSM7, MMP27, OR1A1, PTPRE, SELE, TAC3, VEGFA
